classic galactosemia
Saccharomyces cerevisiae S288C, Alliance of Genome Resources disease annotations

A galactosemia that has material basis in homozygous or compound heterozygous mutation in the GALT gene on chromosome 9p13.3.

Identifier: DOID:0111459
Synonyms: classic galactosemias; GALAC1; galactose 1 phosphate uridyltransferase deficiency; galactose 1 phosphate uridyl transferase deficiency disease; galactose 1 phosphate uridylyltransferase deficiency; galactosemia I
Parent terms: is a autosomal recessive disease; is a galactosemia
Evidence codes: IEA electronic annotation

Associated genes (1):
- GAL7 (UDP-glucose:hexose-1-phosphate uridylyltransferase): implicated via orthology, IEA based on GALT (Hsa), Galt (Dme), Galt (Rno)
